Organism: Candida tropicalis MYA-3404
Source: Gene Ontology annotations
Aspect: biological process
Evidence codes: IEA electronic annotation

Genes annotated directly: acts upstream of or within, IEA (4):
- FBP1 (fructose 1,6-bisphosphate 1-phosphatase)
- PCK1 (phosphoenolpyruvate carboxykinase)
- PGI1 (glucose-6-phosphate isomerase)
- PYC2 (pyruvate carboxylase 2)

GO term: gluconeogenesis
The formation of glucose from noncarbohydrate precursors, such as pyruvate, amino acids and glycerol.
Identifier: GO:0006094
Synonyms: glucose biosynthesis; glucose biosynthetic process
Parent terms: is a glucose metabolic process; is a hexose biosynthetic process
